Organism: Mus musculus
Source: SMPDB, Enrichment Map gene sets
Note: members projected from human orthologs

Genes (21):
Abat, Aldh4a1, Cad, Cps1, Ears2, Gad1, Gclc, Gclm, Gfpt1, Gls2, Glud1, Glul, Gmps, Gnpnat1, Got2, Gpt, Gsr, Gss, Nagk, Ppat, Qars1

Pathway: Succinic Semialdehyde Dehydrogenase Deficiency
Identifier: SMP0000567
